# Cadherin, cytoplasmic domain

Organism: Homo sapiens
Source: Harmonizome dataset InterPro Predicted Protein Domain Annotations
Set type: protein domain
Association: protein-protein domain associations by sequence similarity to domain signatures
Measurement: association by computational motif search

Genes (25):
- DSG3 (desmoglein 3)
- CDH11 (cadherin 11)
- CDH19 (cadherin 19)
- DSC2 (desmocollin 2)
- CDH6 (cadherin 6)
- DSG2 (desmoglein 2)
- DSC3 (desmocollin 3)
- CDH12 (cadherin 12)
- DSC1 (desmocollin 1)
- CDH24 (cadherin 24)
- CDH18 (cadherin 18)
- CDH15 (cadherin 15)
- CDH9 (cadherin 9)
- CDH20 (cadherin 20)
- DSG1 (desmoglein 1)
- CDH7 (cadherin 7)
- CDH3 (cadherin 3)
- CDH1 (cadherin 1)
- CDH4 (cadherin 4)
- CDH5 (cadherin 5)
- CDH8 (cadherin 8)
- CDH2 (cadherin 2)
- CDH10 (cadherin 10)
- DSG4 (desmoglein 4)
- CDH22 (cadherin 22)

Link: https://www.ebi.ac.uk/interpro/entry/IPR000233
